microRNA set: Tbpl1
Species: Mus musculus
Database: miEAA, TransmiR Transcription factors precursor

microRNAs (92):
mmu-mir-449a, mmu-mir-6948, mmu-mir-7068, mmu-mir-5615-1, mmu-mir-7214, mmu-mir-6988, mmu-mir-3084-1, mmu-mir-6930, mmu-mir-6960, mmu-mir-6984, mmu-mir-6418, mmu-mir-7026, mmu-mir-3618, mmu-mir-12197, mmu-mir-30e, mmu-mir-7028, mmu-mir-1950, mmu-mir-1929, mmu-mir-693, mmu-mir-6900, mmu-mir-7082, mmu-mir-664, mmu-mir-449b, mmu-mir-6938, mmu-mir-7067,
mmu-mir-3064, mmu-mir-6947, mmu-mir-7013, mmu-mir-6975, mmu-mir-3066, mmu-mir-7665, mmu-mir-1946b, mmu-mir-1306, mmu-mir-12185, mmu-mir-207, mmu-mir-6998, mmu-mir-8092, mmu-mir-695, mmu-mir-7216, mmu-mir-6902, mmu-mir-5627, mmu-mir-7069, mmu-mir-3068, mmu-mir-6905, mmu-mir-1945, mmu-mir-103-2, mmu-mir-6913, mmu-mir-6968, mmu-mir-3086, mmu-mir-6958,
mmu-mir-1930, mmu-mir-872, mmu-mir-449c, mmu-mir-6970, mmu-mir-8094, mmu-mir-3473e, mmu-mir-7075, mmu-mir-7024, mmu-mir-423, mmu-mir-3082, mmu-mir-3098, mmu-mir-1960, mmu-mir-6399, mmu-mir-30c-1, mmu-mir-6345, mmu-mir-1970b, mmu-mir-7088, mmu-mir-6912, mmu-mir-1934, mmu-mir-186, mmu-mir-5125, mmu-mir-6952, mmu-mir-5620, mmu-mir-101c, mmu-mir-7031,
mmu-mir-7674, mmu-mir-7650, mmu-mir-6959, mmu-mir-1843b, mmu-mir-8107, mmu-mir-6897, mmu-mir-3473g, mmu-mir-877, mmu-mir-1291, mmu-mir-7079, mmu-mir-12188, mmu-mir-1893, mmu-mir-7666, mmu-mir-3084-2, mmu-mir-6971, mmu-mir-3069, mmu-mir-7663
